HLA-DQA1 (Homo sapiens): relations recorded in curated interaction databases

HLA-DQA1 interacts with ABCA2 (BioGRID) [PMID 33961781]; ACSL4 (BioGRID) [PMID 33961781]; ADAMTS2 (BioGRID) [PMID 33961781]; AHCTF1 (BioGRID) [PMID 33961781]; ALG11 (BioGRID) [PMID 33961781]; APLP1 (IntAct/BioGRID/HPRD) [PMID 16169070]; APOL2 (BioGRID) [PMID 33961781]; ATF6 (BioGRID) [PMID 33961781]; ATP13A2 (BioGRID) [PMID 33961781]; ATP2A1 (BioGRID) [PMID 33961781]; ATP2B2 (BioGRID) [PMID 26186194]; ATP6AP1 (BioGRID) [PMID 33961781]; ATP6AP2 (BioGRID) [PMID 33961781]; ATP6V0A1 (BioGRID) [PMID 26186194, 33961781]; ATP6V0A2 (BioGRID) [PMID 26186194, 33961781]; B4GALNT1 (BioGRID) [PMID 33961781]; B4GALT5 (BioGRID) [PMID 33961781]; CANX (BioGRID) [PMID 33961781]; CCL17 (BioGRID) [PMID 33961781]; CD14 (BioGRID) [PMID 33961781]; CD74 (IntAct/BioGRID/HPRD) [PMID 16242130, 17629515, 25241761]; CD8B (BioGRID) [PMID 33961781]; CDK7 (IntAct/BioGRID) [PMID 21988832]; CHST14 (BioGRID) [PMID 33961781]; CNTNAP3 (BioGRID) [PMID 33961781].
HLA-DQA1 interacts with CUX1 (BioGRID) [PMID 26186194, 28514442, 33961781]; CYP2S1 (BioGRID) [PMID 33961781]; DDX19B (BioGRID) [PMID 26186194, 33961781]; DEFB110 (BioGRID) [PMID 33961781]; DIPK1A (BioGRID) [PMID 33961781]; DKK2 (BioGRID) [PMID 33961781]; DNAJC16 (BioGRID) [PMID 33961781]; DOP1B (BioGRID) [PMID 33961781]; DSE (BioGRID) [PMID 33961781]; ECEL1 (BioGRID) [PMID 33961781]; EDA (BioGRID) [PMID 33961781]; EFNB1 (BioGRID) [PMID 26186194, 28514442, 33961781]; EIF2AK3 (BioGRID) [PMID 33961781]; ENTPD2 (BioGRID) [PMID 33961781]; ERMP1 (BioGRID) [PMID 33961781]; ERN1 (BioGRID) [PMID 33961781]; EXT1 (BioGRID) [PMID 33961781]; EXTL3 (BioGRID) [PMID 33961781]; FAM234A (BioGRID) [PMID 33961781]; FCER1A (BioGRID) [PMID 33961781]; FKBP2 (BioGRID) [PMID 33961781]; FKTN (BioGRID) [PMID 33961781]; GALNT12 (BioGRID) [PMID 33961781]; GALNT18 (BioGRID) [PMID 33961781]; GALNT7 (BioGRID) [PMID 33961781].
HLA-DQA1 interacts with GALT (BioGRID) [PMID 26186194, 28514442]; GPAT4 (BioGRID) [PMID 33961781]; GPRC5C (BioGRID) [PMID 33961781]; GPX8 (BioGRID) [PMID 33961781]; HCRT (BIND/IntAct/BioGRID/HPRD) [PMID 14769912, 33961781]; HLA-A (BioGRID) [PMID 26186194]; HLA-B (BioGRID) [PMID 33961781]; HLA-C (BioGRID) [PMID 33961781]; HLA-DPB1 (BioGRID) [PMID 33961781]; HLA-DQA2 (BioGRID) [PMID 33961781]; HLA-DQB1 (BIND/IntAct/BioGRID/HPRD) [PMID 11376336, 14769912, 15020763, 17629515, 29997244, 33961781]; HLA-DRA (BioGRID) [PMID 33961781]; HLA-DRB3 (BioGRID) [PMID 33961781]; HLA-DRB5 (BioGRID) [PMID 33961781]; HYAL2 (BioGRID) [PMID 33961781]; IGSF8 (BioGRID) [PMID 33961781]; IKBKG (IntAct/BioGRID) [PMID 21988832]; ITGA7 (BioGRID) [PMID 33961781]; ITM2C (BioGRID) [PMID 33961781]; KCNJ8 (BioGRID) [PMID 26186194, 28514442, 33961781]; LARGE1 (BioGRID) [PMID 33961781]; LARGE2 (BioGRID) [PMID 33961781]; LMAN2L (BioGRID) [PMID 33961781]; LNPEP (BioGRID) [PMID 33961781]; LRIF1 (BioGRID/HPRD) [PMID 16169070].
HLA-DQA1 interacts with MACO1 (BioGRID) [PMID 26186194, 33961781]; MAN2A1 (BioGRID) [PMID 33961781]; MAN2A2 (BioGRID) [PMID 33961781]; MFSD8 (BioGRID) [PMID 26186194, 28514442, 33961781]; MGAT1 (BioGRID) [PMID 33961781]; MGAT4B (BioGRID) [PMID 33961781]; MOGS (BioGRID) [PMID 33961781]; MYO19 (BioGRID) [PMID 26186194, 28514442]; NLGN2 (BioGRID) [PMID 33961781]; NR2F2 (BioGRID) [PMID 26186194]; PGAP4 (BioGRID) [PMID 26186194, 33961781]; PIGT (BioGRID) [PMID 33961781]; PISD (BioGRID) [PMID 33961781]; PLXNA1 (BioGRID) [PMID 33961781]; PLXNA2 (BioGRID) [PMID 33961781]; PLXNA3 (BioGRID) [PMID 33961781]; PNPLA6 (BioGRID) [PMID 33961781]; POM121 (BioGRID) [PMID 33961781]; POM121C (BioGRID) [PMID 33961781]; POMGNT2 (BioGRID) [PMID 33961781]; PON2 (BioGRID) [PMID 33961781]; PRXL2A (BioGRID) [PMID 33961781]; RIF1 (IntAct) [PMID 16169070]; ROR2 (BioGRID) [PMID 33961781]; RRAGB (BioGRID) [PMID 33961781].
HLA-DQA1 interacts with SCARB1 (BioGRID) [PMID 33961781]; SCNN1A (BioGRID) [PMID 33961781]; SEMA4B (BioGRID) [PMID 33961781]; SEMA4C (BioGRID) [PMID 33961781]; SEMA4F (BioGRID) [PMID 33961781]; SEMA6B (BioGRID) [PMID 33961781]; SGPL1 (BioGRID) [PMID 33961781]; SH3GL2 (IntAct/BioGRID/HPRD) [PMID 16169070]; SLC12A7 (BioGRID) [PMID 33961781]; SLC22A18 (BioGRID) [PMID 28514442, 33961781]; SLC25A4 (BioGRID) [PMID 33961781]; SLC27A6 (BioGRID) [PMID 26186194, 33961781]; SLC30A9 (BioGRID) [PMID 26186194, 28514442, 33961781]; SLC38A10 (BioGRID) [PMID 33961781]; SLC38A9 (BioGRID) [PMID 26186194, 28514442]; SMPD2 (BioGRID) [PMID 26186194]; SPG7 (BioGRID) [PMID 33961781]; SPNS1 (BioGRID) [PMID 33961781]; SRPRA (BioGRID) [PMID 33961781]; ST7 (BioGRID) [PMID 26186194, 28514442, 33961781]; STC2 (BioGRID) [PMID 33961781]; STIM1 (BioGRID) [PMID 33961781]; TAPBP (BioGRID) [PMID 33961781]; TCTN2 (BioGRID) [PMID 33961781]; TLE1 (IntAct/BioGRID/HPRD) [PMID 16169070].
HLA-DQA1 interacts with TMEM106A (BioGRID) [PMID 33961781]; TMEM131L (BioGRID) [PMID 33961781]; TMEM201 (BioGRID) [PMID 33961781]; TMEM214 (BioGRID) [PMID 26186194, 28514442, 33961781]; TMEM219 (BioGRID) [PMID 26186194, 28514442, 33961781]; TMEM223 (BioGRID) [PMID 33961781]; TMEM259 (BioGRID) [PMID 33961781]; TMEM67 (BioGRID) [PMID 33961781]; TNFRSF10A (BioGRID) [PMID 33961781]; TPST2 (BioGRID) [PMID 33961781]; UBE3C (BioGRID) [PMID 33961781]; UGT8 (BioGRID) [PMID 33961781]; UNC119 (IntAct/BioGRID/HPRD) [PMID 16169070]; VWC2 (BioGRID) [PMID 33961781].